Set: PMC7677403 F4
Species: Homo sapiens
Database: Enrichr library PFOCR Pathways 2023
Study: PMC7677403
Set type: genes read from a pathway figure of a published paper
Resource: https://pfocr.wikipathways.org/

Genes (20):
AIM2, CASP1, CD4, IFI16, IFI203, IFI203-PS, IFI204, IFI205, IFI206, IFI207, IFI208, IFI209, IFI211, IFI213, IFI214, IRF3, IRF7, MNDAL, NLRP3, TLR3
